Inner retinal layer loss on macular OCT
Homo sapiens, Human Phenotype Ontology gene annotations

Identifier: HP:0030620
Parent terms: is a Abnormal retinal morphology on macular OCT

Genes with this phenotype in their diseases (7):
- ATF6 (activating transcription factor 6): Achromatopsia (ORPHA:49382, very frequent)
- CNGA3 (cyclic nucleotide gated channel subunit alpha 3): Achromatopsia (ORPHA:49382, very frequent)
- CNGB3 (cyclic nucleotide gated channel subunit beta 3): Achromatopsia (ORPHA:49382, very frequent)
- GNAT2 (G protein subunit alpha transducin 2): Achromatopsia (ORPHA:49382, very frequent)
- PDE6C (phosphodiesterase 6C): Achromatopsia (ORPHA:49382, very frequent)
- PDE6H (phosphodiesterase 6H): Achromatopsia (ORPHA:49382, very frequent)
- RPGR (retinitis pigmentosa GTPase regulator): Achromatopsia (ORPHA:49382, very frequent)
